Organism: Homo sapiens
Source: Enrichr library PFOCR Pathways 2023
Set type: genes read from a pathway figure of a published paper
Resource: https://pfocr.wikipathways.org/

Genes (10):
- LIFR (LIF receptor subunit alpha)
- CD4 (CD4 molecule)
- RELT (RELT TNF receptor)
- PRL (prolactin)
- BMF (Bcl2 modifying factor)
- NODAL (nodal growth differentiation factor)
- INHBA (inhibin subunit beta A)
- TNF (tumor necrosis factor)
- OSM (oncostatin M)
- EDA (ectodysplasin A)

Gene set: PMC7591896 F1a
Study: PMC7591896
